Organism: Caenorhabditis elegans
Source: WormEnrichr library Coexpression Predicted GO Biological Process 2018
Set type: genes predicted for the term from their co-expression with genes already linked to it

Genes (175):
acl-9, act-2, air-1, aos-1, apc-11, aph-1, arl-5, arv-1, bath-41, bath-42, blos-4, bud-31, C34D4.4, C55B6.1, ccnk-1, cdk-1, cdk-7, cdl-1, cfap-20, chn-1, cks-1, cni-1, cpna-3, cpsf-4, crls-1,
ctf-8, cup-15, cutc-1, cyb-1, cyb-2.1, cyb-2.2, cyn-10, cyy-1, dad-1, der-2, dhfr-1, dhhc-3, dlc-1, dpy-30, dsbn-1, dss-1, dvc-1, emg-1, ensa-1, erd-2.2, F13H10.3, F22B5.10, F49C12.11, fem-3, fndc-1,
frh-1, gfl-1, gna-2, gut-2, hel-1, hsb-1, hst-6, idi-1, josd-1, kbp-1, kbp-2, kin-10, lcmt-1, leo-1, let-49, let-70, lin-37, lsm-1, lsm-3, mag-1, mdf-2, mdt-10, mdt-18, mdt-20, mei-1,
mek-1, mel-26, memb-1, memb-2, mex-6, mif-3, mig-32, mis-12, mom-2, mrg-1, mutd-1, mvb-12, mxl-1, mys-1, nepr-1, nfyc-1, npp-18, npp-22, nxt-1, nyn-2, oma-1, ostb-1, otub-1, pal-1, pap-1,
pbs-7, pcn-1, pen-2, pgap-2, pgm-3, pigu-1, pigv-1, pir-1, pmlr-1, popl-7, pos-1, prel-1, prps-1, psf-1, psmd-9, raga-1, ran-1, ran-4, rbm-22, rbx-1, rei-1, repo-1, rfc-3, rnf-126, rnf-5,
rnp-1, rnp-4, rpa-2, rpb-4, rpb-7, rpb-9, rpn-6.1, rpn-7, rpt-4, rsp-4, rsp-6, sds-22, sftb-6, smo-1, snap-1, snpn-1, snr-4, snrp-3, sorf-1, spn-4, ssup-72, sur-6, sut-6, swt-4, T03F1.12,
T13F2.2, taf-10, taf-13, tbp-1, thk-1, tmed-4, tram-1, trpp-3, trpp-5, tsp-12, ubc-16, ubc-18, ubc-7, ubc-9, unc-61, vps-22, vps-28, vps-29, W09G3.8, Y74C10AL.2, zhit-1, zipt-1, zipt-11, zipt-2.4, ZK1127.3

Set: signal peptide processing (GO:0006465)
